# ribosomal small subunit assembly

Organism: Saccharomyces cerevisiae S288C
Source: Gene Ontology annotations
Aspect: biological process
Evidence codes: IBA biological aspect of ancestor; IEA electronic annotation; IGI genetic interaction; IMP mutant phenotype; NAS non-traceable author statement; TAS traceable author statement

The aggregation, arrangement and bonding together of constituent RNAs and proteins to form the small ribosomal subunit.

Genes annotated directly (22):
- RPS28B (40S ribosomal protein eS28 RPS28B): involved in, IBA
- RPS31 (ubiquitin-40S ribosomal protein eS31 RPS31 fusion protein): involved in, IMP PMID:9830035
- UTP22 (rRNA-processing protein UTP22): involved in, NAS PMID:17515605
- RPS11B (40S ribosomal protein uS17 RPS11B): involved in, IMP PMID:8070651; IEA
- RPS27B (40S ribosomal protein eS27 RPS27B): involved in, IMP PMID:9271380; IEA
- NOC4 (ribosome biosynthesis protein NOC4): involved in, NAS PMID:29054886
- RPS0B (40S ribosomal protein uS2 RPS0B): involved in, IMP PMID:8626693; IBA; IEA
- RPS12 (40S ribosomal protein eS12 RPS12): involved in, IMP (part of maintenance of translational fidelity) PMID:32408794
- NSR1 (Nsr1p): involved in, TAS PMID:10690410
- RPS11A (40S ribosomal protein uS17 RPS11A): involved in, IMP PMID:8070651; IEA
- CKB2 (casein kinase 2 regulatory subunit CKB2): involved in, NAS PMID:17515605
- RPS0A (40S ribosomal protein uS2 RPS0A): involved in, IMP PMID:8626693; IBA; IEA
- CKB1 (casein kinase 2 regulatory subunit CKB1): involved in, NAS PMID:17515605
- CKA2 (casein kinase 2 catalytic subunit CKA2): involved in, NAS PMID:17515605
- NOP14 (snoRNA-binding rRNA-processing protein NOP14): involved in, NAS PMID:29054886
- RPS14B (40S ribosomal protein uS11 RPS14B): involved in, IMP PMID:2277060; IBA; IEA
- RPS27A (40S ribosomal protein eS27 RPS27A): involved in, IMP PMID:9271380; IEA
- RPS14A (40S ribosomal protein uS11 RPS14A): involved in, IMP PMID:2277060; IMP PMID:8293976; IBA; IEA
- PWP2 (snoRNA-binding rRNA-processing protein PWP2): involved in, IBA
- CKA1 (casein kinase 2 catalytic subunit CKA1): involved in, NAS PMID:17515605
- RRP7 (Rrp7p): involved in, NAS PMID:17515605; IGI with RPS27B PMID:9271380; IGI with RPS27A PMID:9271380; IMP PMID:9271380; 1 more
- RPS28A (40S ribosomal protein eS28 RPS28A): involved in, IBA

Complexes and other annotated entities (4):
- UTP-C complex variant 2: involved in, NAS PMID:17515605
- UTP-C complex variant 3: involved in, NAS PMID:17515605
- NOP14-NOC4 complex: involved in, NAS PMID:29054886
- UTP-C complex variant 1: involved in, NAS PMID:17515605

Further genes annotated to more specific terms (3):
ESF2, MRD1, RSM22

Identifier: GO:0000028
Parent terms: is a protein-RNA complex assembly; part of ribosome assembly; part of ribosomal small subunit biogenesis
Child terms with annotated genes: cytosolic small ribosomal subunit assembly (2); mitochondrial small ribosomal subunit assembly (1)
